Organism: Homo sapiens
Source: Harmonizome dataset DGIdb Drug Targets 2026
Set type: drug
Association: protein-drug associations by data aggregation and curation
Measurement: association by data aggregation

Genes (8):
ABCC8, KCNJ11, SENP8, RAD52, MAPT, NFE2L2, CYP3A4, AR

Gene list: BERBERINE CHLORIDE
Link: https://dgidb.org/results?searchType=drug&searchTerms=BERBERINE CHLORIDE
